chlorpyrifos
Homo sapiens, DSigDB

Evidence: ChEMBL activity

Targets (2):
- CYP3A4 (cytochrome P450 family 3 subfamily A member 4): Potency 5011.9 nM
- TDP1 (tyrosyl-DNA phosphodiesterase 1): Potency 50118.7 nM
